Gene list: PMC2797318__F2
Species: Homo sapiens
Database: Harmonizome dataset PFOCR Pathway Figure Associations 2023
Description: Promising bone-related targets for rheumatoid arthritis therapy (Pathway Figure Optical Character Recognition, )
Study: PMC2797318
Link: https://pfocr.wikipathways.org/figures/PMC2797318__F2.html
Set type: pathway

Genes (8):
- APC (APC regulator of Wnt signaling pathway)
- BMPR2 (bone morphogenetic protein receptor type 2)
- DKK1 (dickkopf Wnt signaling pathway inhibitor 1)
- LEF1 (lymphoid enhancer binding factor 1)
- LRP5 (LDL receptor related protein 5)
- LRP6 (LDL receptor related protein 6)
- SMAD1 (SMAD family member 1)
- SMAD4 (SMAD family member 4)
